OSGEP
Homo sapiens, Harmonizome dataset Pathway Commons Protein-Protein Interactions

O-sialoglycoprotein endopeptidase.  (NCBI Entrez Gene Database, 55644)

Link: http://www.ncbi.nlm.nih.gov/gene/55644
Set type: interacting protein
Association: protein-protein associations from low-throughput or high-throughput protein-protein interaction data
Measurement: association by data aggregation

Genes (299):
ACOT8 ACTR2 ADRM1 AGK AKAP8L ALG1 AP1G1 ASPH ATP1A1 ATP2A2 ATP5F1A ATP5F1C ATP5MF ATP5MK ATP5PO ATXN10 AURKB BAG1 BAG2 BSG CAD CALU CANX CCDC85C CCT2
CCT3 CCT4 CCT5 CCT6A CDC42EP1 CDIPT CEPT1 CFL1 CHD4 CIAPIN1 CLN6 CLPP CLPX COPA COPB1 COPG2 COXFA4 CRIP2 CUL2 CYB5R3 DARS1 DDB1 DDOST DDX6 DNAJA1
DNAJA2 DNAJA4 DNAJB1 DNAJB11 DPM1 ECPAS EEF2K EFL1 EIF3B EIF3H EIF3I ELOB ELOC EMCN EMD EPRS1 ERP44 ESYT2 FAF2 FANCI FAR1 FKBP8 FOXK1 FOXK2 GANAB
GATAD2A GCDH GCN1 GLUD1 GON7 GP1BA GTF3C1 GTF3C3 GTF3C5 GTF3C6 HACD3 HADHA HAX1 HEATR1 HIGD1A HNF4A HNRNPF HNRNPH1 HNRNPM HNRNPUL1 HPS6 HSD17B12 HSPA4 HSPA4L HSPA9
HSPBP1 HSPH1 HUWE1 HYOU1 IARS1 IFIH1 IMMT IMPDH2 IPO7 IRS4 KDELR2 KIFBP KPNA2 LAGE3 LAMP1 LARS1 LENG1 LETM1 LYPLAL1 LZTR1 MAD2L1 MAGED1 MAGED2 MAIP1 MARS1
MAT2A MAX MBD3 MGME1 MICOS13 MLF2 MTA1 MTA2 MTHFD2 MUC1 NDUFA8 NIF3L1 NR3C1 NSUN2 NUCLEOLIN NUP205 NUP43 NUP93 NVL OPTC OSBPL8 P3H1 PANK4 PATJ PCBP2
PDE4DIP PELO PGRMC1 PHB1 PHB2 PI4KA PKP4 POLDIP2 POLR2H PPP1R12A PPP1R7 PPP2CA PPP2R5C PPP2R5E PPP6C PPP6R3 PRAME PRKDC PRPF8 PSMC2 PSMC5 PSMD3 RAB1B RAB5C RAB7A
RANGAP1 RARS1 RBBP7 RBM48 RCN2 REX1BD RFC3 RHBDD2 RPL13 RPL18 RPL21 RPL23 RPL24 RPL29 RPL3 RPL31 RPL5 RPL6 RPL7 RPLP0 RPLP1 RPN1 RPN2 RPRD1B RPS27
RPS7 RUVBL1 RUVBL2 RYK S100A11 SAE1 SCO2 SDF2L1 SDF4 SDHA SEC22B SEC61A1 SEC61B SF3B3 SHC1 SLC16A1 SLC1A5 SLC25A1 SLC25A10 SLC25A11 SLC25A12 SLC25A13 SLC25A19 SLC25A21 SLC25A22
SLC25A3 SLC25A33 SLC25A4 SLC25A6 SLC2A1 SLC39A7 SLC3A2 SLC7A5 SMC3 SMC4 SMS SNRPF SP110 SPRED1 SPTLC1 SRPRB SSR1 SSR3 SSR4 STAT1 STAT2 STAT3 STIP1 STT3A STUB1
TAF1 TARS2 TCP1 TECR TES THOC2 TIMM13 TIMM23 TIMM50 TIMMDC1 TMED10 TMEM33 TMPO TNS1 TOM1L1 TOMM22 TOMM70 TP53 TP53RK TPD52L2 TPRKB TRAFD1 TRAP1 TRIM28 TUBA1A
TUBA1B TUBA1C TUBB2B TUBB3 TUBB4A TUBB4B TUBB6 UBC UBE2S UFM1 USP7 VCP VDAC1 VIM VPS25 WDR6 WDR82 WIZ XPO1 XPO5 XPOT XRCC6 ZNF579 ZNF775
